glycogen storage disease type VI pathway
Homo sapiens, Rat Genome Database Pathway Ontology annotations

A type of glycogen storage disease pathway involving the liver phosphorylase.

Identifier: PW:0001996
Synonyms: glycogen storage disease pathway, type VI; hepatic glycogen phosphorylase deficiency pathway; hepatophosphorylase deficiency glycogenosis pathway
Parent terms: is a glycogen storage disease pathway
Evidence codes: EXP inferred from experiment

Genes annotated directly: EXP from SMPDB (16):
AGL, GPI, PYGL, SI, PGM2L1, PGM1, UGT2B11, UGDH, GCK, AMY1A, GBE1, UGP2, GUSB, MGAM, GYS2, HK2
